# Pseudohyperkalemia

Organism: Homo sapiens
Source: Human Phenotype Ontology gene annotations

Pseudohyperkalemia describes a falsely elevated potassium level upon measurement of the serum electrolyte concentration due to disruption of cells during the collection or processing of the sample.

Genes with this phenotype in their diseases (1):
- SLC4A1 (solute carrier family 4 member 1 (Diego blood group)): cryohydrocytosis (OMIM:185020)

Identifier: HP:4000194
Parent terms: is a Abnormal circulating potassium concentration
